Organism: Homo sapiens
Source: miEAA, miRPathDB GO Biological process mature

microRNAs (5):
hsa-miR-141-3p, hsa-miR-199a-5p, hsa-miR-200a-3p, hsa-miR-200b-3p, hsa-miR-200c-3p

microRNA set: positive regulation of cardioblast differentiation
